positive regulation of cytokinesis
Bos taurus, Gene Ontology annotations

Any process that activates or increases the frequency, rate or extent of the division of the cytoplasm of a cell, and its separation into two daughter cells.

Identifier: GO:0032467
Synonyms: up regulation of cytokinesis; up-regulation of cytokinesis; upregulation of cytokinesis
Parent terms: is a regulation of cytokinesis; is a positive regulation of cell division; is a positive regulation of cell cycle process
Regulates: positively regulates cytokinesis
Child terms with annotated genes: positive regulation of mitotic cytokinesis (5)
Aspect: biological process
Evidence codes: IBA biological aspect of ancestor; IEA electronic annotation; IMP mutant phenotype; ISS sequence or structural similarity

Genes annotated directly (9):
- MAP10 (microtubule associated protein 10): involved in, ISS; IBA; IEA
- CDC14B (cell division cycle 14B): involved in, IBA
- CSPP1 (centrosome and spindle pole associated protein 1): involved in, IEA; IBA
- CDC42 (cell division cycle 42): involved in, ISS
- AURKB (aurora kinase B): involved in, IEA; ISS
- CENPV (centromere protein V): involved in, IBA
- SVIL (supervillin): involved in, IMP PMID:20309963
- RHOA (ras homolog family member A): involved in, ISS; IEA
- PKP4 (plakophilin 4): involved in, ISS; IEA

Genes annotated directly: involved in, IEA (12):
CUL3, CXCR5, DRD2, DRD3, ECT2, GIPC1, KIF14, KIF20B, PRKCE, SPAST, SSTR5, TAS1R2

Further genes annotated to more specific terms (3):
NUP62 WNK1 ARF6
